SKCO1
Homo sapiens, Harmonizome dataset Achilles Cell Line Gene Essentiality Profiles

disease: colorectal adenocarcinoma (colon primary) (Cell Line Ontology, CLO_0009035)

Set type: cell line
Association: gene-cell line associations by sensitivity of cell line to gene knockdown
Measurement: relative cell proliferation

Increased fitness (390):
BCL2, PIK3C2G, NMBR, CNOT4, OXCT1, ZNF154, RDH5, TAS2R42, SLIT2, MKX, TRIM13, TUFT1, GUCA1A, HS3ST3B1, COG3, HLA-DRB1, SLAMF1, B3GAT2, USP17L1, STON1, PXK, PIN1P1, IFT27, TCL1A, HCAR2,
SIN3A, STRN, DHRS4, PIK3R1, CLIP1, MLKL, CCL7, REXO2, C1QA, HNRNPH3, INTS3, STRADA, HLA-DRB4, KNDC1, CPQ, PTP4A2, S1PR5, PRSS35, TARBP1, FBXO21, ZNF100, NTSR2, LY75, DICER1, PTER,
SMPD1, OR1B1, HBE1, ARID4A, SOX10, CYP1A2, ROBO3, NEFL, PRPSAP1, COX7B2, PLEKHG3, CCNC, SYNRG, NLRP3, MARCO, ARL13B, IL27RA, NFIB, HLA-DRB6, PZP, SMARCE1, OR2T5, ARHGAP26, CD163, UCP3,
ACAT2, TASP1, CTSA, ADCYAP1R1, RPP25, PLOD3, PREPL, PTGER2, MYCN, PGLS, RNF212, GPR151, TAS2R9, NRIP1, ACVR2B, OTUB2, ETV1, KRT12, SLC10A5, CD300C, NAE1, SLC25A15, OR51F2, ZNF566, ABCD2,
UGT2B4, HLA-DRB3, PLSCR1, NUP107, FZD4, RGS17, PHLPP1, MNX1, NID1, DPEP2, SCN1A, SCYL3, ATG4B, KNG1, NCAN, RAPGEF4, GPR142, PRG3, GIPR, AMY2A, KCNJ4, MC5R, ZNF22, UGT2B28, POLDIP3,
BCOR, KCNH3, STK35, AP3S2, AIF1L, GYS1, KLRC2, TRPV5, SERPINB8, GALNT7, SLC25A27, RNASE6, R3HDM2, TRPS1, ALDH7A1, CD302, TCF20, STEAP3, KIR3DL2, BACH2, PLEKHG1, RNF7, TRIM31, ADSS1, S100A3,
F2RL1, OR7E5P, TSC22D4, PTGER3, PACSIN1, LANCL2, FLNB, SSX8P, NSD2, KHDRBS2, WTAP, FGF17, PRKAA1, DPRX, RNF39, CRADD, RALBP1, USP17L3, SPATA8, STK32C, GTF2IRD1, VIM, CDH13, ABCC13, LAMA3,
MAPKAPK2, RAB28, SLC1A7, BCLAF3, ABCB9, NONO, CENPN, IDI1, ABHD10, TRIM26, MPL, ST3GAL1, IGF2BP1, DDHD2, GPAT4, FGD5, MTHFD1L, ATP10A, SQOR, AGTR1, PCDHB4, ZNF16, EZR, SULT4A1, KCNE1,
TSPOAP1, GFPT1, TGIF2, CLDN18, MPPE1, ENC1, DNAI1, OR2T12, ZBTB33, SSH3, ANXA7, POLE2, TGIF1, MON1B, EPC1, GABRA3, IFT54, MRM3, NUMB, RB1, ACOX3, GNS, CD79A, USP17L4, CALN1,
TFB2M, SLC25A23, ELAC1, PHF6, ADRA1B, CUL9, HLA-DPA1, IL10RB, VILL, ACTR3B, TIPE2, COL14A1, MAP3K14, KCNA6, AGTRAP, APEX1, ACYP1, ZNF569, CETN3, KRT19, STAT6, DMRT1, SRPRA, MAP4K3, HESX1,
BST2, RBPJ, KDM3A, NPTN, C8A, TAS2R20, ACTL8, CHGA, GIMAP4, MAPKAPK5, RNF167, FCER1A, MBD1, CTRL, KLK1, TAS2R14, HLA-DRB5, RHD, APPBP2, DOP1A, PLAGL2, OR4K17, TMED6, LYPLA1, SMPDL3A,
RSPRY1, OR1E1, UBE2A, AIFM1, THRB, LRP12, GGH, PSMD5, RNF19B, IDH2, CPA4, MSRA, LRRFIP2, ATXN7, AIPL1, GPR15, ADAMTS18, CHFR, DDX60, UBQLN1, INTS12, ITGA2B, PLCZ1, DLX3, PRSS48,
RNPEP, CD109, ZNF680, NEK5, TYROBP, SEM1, ARHGAP15, ATP6V1C2, NGB, RAPH1, CASP7, CCNJ, ERCC2, KCNIP4, TWF1, ALG8, H2BP1, ZNF57, OR5AU1, PSKH2, EFEMP1, CXCR6, AXL, HS6ST1, ZNF628,
ILK, ATP2C1, POP1, QDPR, PCDHA10, THRAP3, ZNF611, FGD1, RGS18, NHERF2, ACVR1, UGT2B15, PDE6A, NR1H4, IGF2R, SIX6, HECW2, RHCE, SLC35F2, ARHGDIB, SLC16A14, DNAH5, IDH3G, H2BW2, FGG,
NKIRAS2, BCAP29, LSAMP, UBE2E3, DHFR, HDAC10, ARF5, SMAD5, AQP3, UGGT1, ALX4, SPINK1, PRKG1, RIN2, AP3M2, PDGFRA, TIMM8A, NDUFAF1, FRAS1, BAZ1B, PGAM1, NME5, SEPTIN3, TRIM45, XIAP,
OSTM1, TAS1R2, MTRR, TNFSF15, TNIP1, NFX1, IL1RAP, SGPL1, SSX1, NIN, NR1I2, GOLGA4, ERCC8, FOXD1, STK32A

Decreased fitness (468):
RING1, KIF17, PRP4K, MAN2B1, MEN1, PCK1, KLK4, RAB22A, IGF1R, CTNNB1, CLCNKB, HYOU1, DDX46, MCM5, PCDHB10, GATA6, USP7, SMARCA4, POLR1F, CAPSL, NAPA, WNT5A, PLA2G2A, PPP1R16B, ZNF689,
PA2G4, RPP40, TLE3, COPE, TRUB2, CHRFAM7A, PSMD2, HNRNPM, CENPA, TRMT1, DKC1, MCM2, UBE2D3, GAP43, C19orf48P, MED12, RHBDD3, RPS15A, CDK9, POLD1, TTK, C1RL, PSMB7, POLR2F, DHX30,
RPA2, KRAS, RABGGTA, PRDM11, CSNK1A1, CENPF, VPS37A, NUB1, ALYREF, LIG1, KRT73, RPS6KA3, NFRKB, TNFSF14, MEX3B, CASK, STX4, CCND1, CSGALNACT1, ADHFE1, NDST1, ATP1A3, ZKSCAN4, HARS2, PDCD6IP,
NME1-NME2, SIN3B, PDILT, HMGB2, HOXA13, BIRC6, SAFB, PRPF18, MOB3A, CRKL, POLG2, TPMT, TFAP2E, HNRNPA1L2, HSD17B10, HECTD1, PIAS3, FOXA1, ZFX, ZNF473, APC, FGFR3, FBXW7, CERT1, ADSL,
USP5, AKAP14, UBE2F, FBXL19, RRN3, FOXB1, SRRM1, CDK6, ADIPOR1, CTDSP1, STK17B, IL9R, MDM4, MAP3K2, TEAD2, ACO2, MYH9, TM7SF2, PPP1CB, PMPCA, RGS19, ELOC, NQO1, PSMD14, LSM7,
ADPRHL1, NDUFA2, UQCRC2, LIPM, TRA2A, NEIL2, RWDD2A, HNRNPK, TPR, MOS, TMED2, PAF1, PLK3, NAPG, TAF1A, TSG101, HECTD2, ZNF781, SLC39A4, PIK3CA, HOXC13, DECR1, GRAP2, RBM10, MELTF,
AXIN2, OLFML2B, AFG3L1P, ZNF721, MUL1, CBLL1, TFPI, TAS2R1, CPSF3, KDM4C, CSNK2B, ZNF436, DHX29, PER2, AKT1, VPS29, ST3GAL3, ESPL1, ECE1, CCT5, TRAPPC8, WNT10B, SLC71A2, GARS1, H3-4,
SYT15, MAP3K11, TGFBR2, PAX9, NXF1, ARPC5, RPS18, GTF2A1, CYP2A6, GCKR, SSTR1, SLC30A7, MAT2B, SMS, MED19, HOXC5, PIM1, AKR7A2, IL31RA, PCDHGA2, FER, FAU, CKM, NCOA3, PHF5A,
REPIN1, IQGAP1, ZNF174, FABP1, LRRK2, TNKS, GDF2, LRPPRC, RBM47, CAPZB, BCCIP, NOD2, IL1RAPL2, ZNF81, CTNNBL1, PAFAH1B1, SLU7, CHEK1, COPB2, MYC, TPTE, GPN3, POU2F2, GLS, POC1A,
POLR2C, GTF2F1, ZNF462, RAB6B, NDUFS7, NUDT13, ARID3A, DPYS, KLF6, LRFN1, CUL3, POR, FBXW11, PPTC7, NDUFB7, LSM4, ARPC4-TTLL3, VPS13D, SSB, ATP8A2, RAN, DDX47, MAPK1, HAND2, L3MBTL4,
MED20, PRPF3, SAMD4B, AMDHD2, UBR1, UQCRQ, LYVE1, SLC26A2, APOM, EPB41L1, EXOSC9, AKAP9, NUP214, CCNI, TADA3, OIP5, ZIK1, BCL2L1, ATP5PO, RBMX, TACC3, CARD9, VARS1, CX3CR1, LARS1,
RREB1, SLC9A5, MICAL2, RNPS1, SF3B1, NCBP2, TAS2R60, SNRPD2, ARNT, EIF3F, TIMM50, RNF40, H2AC25, BRAF, IKBKG, TNPO2, MCHR2, H3C1, HSP90B1, KDM2A, TSSK3, NRTN, USO1, MLLT1, GRHL2,
AKR1A1, ZNF787, SMC2, SPPL2A, BCS1L, UQCRC1, IL7R, LHX8, ST6GALNAC6, TRRAP, ZNF236, RPS3, P2RX4, KDM1A, RAB1B, YBX1, EIF2B3, TXNL4A, CCDC71, RHOT1, SKI, TUBD1, ARHGEF3, TARDBP, NUP153,
LIMD1, PREB, SFSWAP, POLR2A, ZC3H18, EIF3G, ZNF93, MED4, RAP1GDS1, CD59, JMJD7-PLA2G4B, PAN2, RBMXL1, NDUFB4, SLC30A9, RPS15, PSMC4, CAB39, HPGDS, EPS15, MYEF2, DEPP1, FXYD7, RHOV, IMPG2,
EVX1, RNMT, ZNF200, EIF2B5, RPP38, VPS11, FAF2, ZFR, H2BC11, COX6A1, GATA4, SLC28A2, ARG1, DCP1B, OGDH, RHBDL1, EFNA3, CYC1, CCNA2, DIMT1, WDR33, TUBG1, SMC1A, YWHAZ, NRAS,
APOA2, CDK13, ZNF432, LOC100653162, NPEPPS, ZNF579, LRP1B, HNF1B, WBP11, CARS1, CAMK4, PRPF8, TLR4, GRIK3, AGAP5, UPF1, RAB40B, SLC4A7, SSRP1, CAPN9, UBL4A, PSIP1, PTGER1, MIB2, DNASE1L2,
LRP11, ICOS, TUSC1, SLCO1B7, SLX9, RBM17, WFDC5, GRB10, SEPHS1, FPR3, BMP2, LPGAT1, M6PR, ZMIZ1, FARS2, PPIL1, TSC22D3, HDAC1, GSR, RAX, RNF25, PC, HUWE1, SRRM2, FURIN,
ATP1A1, CPB1, FAM13A, CDC37, TTF2, RPS3A, NPM1, CALML4, MET, UGT1A3, SDK1, TRIM54, GCH1, BCKDHA, HCK, CNKSR2, TOP2A, HOXA9, IL17RC, TSHZ2, ZNF143, MTOR, CCNG1, CAMKV, PFN1,
RFC4, RPS17, PAK5, DMAP1, RPL6, KCTD7, THADA, RAB3A, PRSS36, SIRT2, HS6ST2, LIPH, ZNF207, MYB, DHX8, OVCA2, SYNJ2, ZNF358
